Organism: Homo sapiens
Source: miEAA, miRTarBase mature

microRNAs (1):
- hsa-miR-26b-5p

microRNA set: LY6D
